Organism: Caenorhabditis elegans
Source: Alliance of Genome Resources disease annotations
Evidence codes: IEA electronic annotation

Associated genes (1):
- cua-1 (P-type Cu(+) transporter): implicated via orthology, IEA based on Atp7b (Rno)

Disease: renal adenoma
Identifier: DOID:2697
Synonyms: renal cell adenoma
Parent terms: is a kidney benign neoplasm; is a adenoma
